lysozyme activity
Aspergillus nidulans FGSC A4, Gene Ontology annotations

Catalysis of the hydrolysis of the beta-(1->4) linkages between N-acetylmuramic acid and N-acetyl-D-glucosamine residues in a peptidoglycan.

Identifier: GO:0003796
Synonyms: 1,4-N-acetylmuramidase activity; mucopeptide glucohydrolase activity; mucopeptide N-acetylmuramoylhydrolase activity; muramidase activity; N,O-diacetylmuramidase activity
Parent terms: is a hydrolase activity, hydrolyzing O-glycosyl compounds; is a peptidoglycan muralytic activity
Aspect: molecular function
Evidence codes: IDA direct assay; IEA electronic annotation

Genes annotated directly (4):
- ANIA_08969 (lysozyme): enables, IEA
- ANIA_02719 (lysozyme): enables, IEA
- ANIA_06405 (putative secreted glycosyl hydrolase): enables, IEA
- ANIA_06470 (lysozyme): enables, IDA PMID:16844780; IEA
